# cellular response to hydrogen peroxide

Organism: Candida tropicalis MYA-3404
Source: Gene Ontology annotations
Aspect: biological process
Evidence codes: IEA electronic annotation

Any process that results in a change in state or activity of a cell (in terms of movement, secretion, enzyme production, gene expression, etc.) as a result of a hydrogen peroxide (H2O2) stimulus.

Genes annotated directly: acts upstream of or within, IEA (4):
- OLE1 (stearoyl-CoA 9-desaturase)
- CAT1 (catalase A)
- YBP1 (Ybp1p)
- CTRG_02226 (peroxiredoxin)

Identifier: GO:0070301
Parent terms: is a cellular response to reactive oxygen species; is a response to hydrogen peroxide
